# notochord

Organism: Danio rerio
Source: FishEnrichr library Anatomy GeneRIF Predicted zscore
Set type: genes predicted for the term from their co-expression with genes already linked to it

Genes (34):
gli1, foxj1a, smo, sox21a, neurog1, cyp26c1, isl2a, dbx1b, dla, dld, col4a5, stac3, vangl2, cemip2, and1, ascl1b, notch3, col4a6, znf503, sox2, olig4, her8a, fras1, crabp2a, pou3f2b,
ptch2, hoxd4a, meox1, mdka, prdm12b, frem2a, thbs4b, greb1, frem3
